Phenotype: Abnormal circulating fatty acylcarnitine concentration
Species: Homo sapiens
Database: Human Phenotype Ontology gene annotations
Description: Any deviation from the normal concentration of fatty acylcarnitine in the blood circulation.
Identifier: HP:0012071
Synonyms: Abnormal circulating esterified carnitine concentration; Abnormal fatty acylcarnitine level
Parent terms: is a Abnormal circulating fatty acid anion concentration
Child terms with annotated genes: Elevated circulating fatty acylcarnitine concentration (20)

Genes with this phenotype in their diseases (1):
- HADH (hydroxyacyl-CoA dehydrogenase): Hyperinsulinism due to short chain 3-hydroxylacyl-CoA dehydrogenase deficiency (ORPHA:71212, very frequent)

Genes in whose patients this phenotype was looked for and not seen (9):
- ATAD1 (ATPase family AAA domain containing 1): hyperekplexia 4 (OMIM:618011, 0/1)
- DNM1L (dynamin 1L): encephalopathy, lethal, due to defective mitochondrial peroxisomal fission 1 (OMIM:614388, 0/3)
- ELFN1 (extracellular leucine rich repeat and fibronectin type III domain containing 1): Dursun-Ozgul neurodevelopmental syndrome (OMIM:621344, 0/1)
- FDXR (ferredoxin reductase): multiple mitochondrial dysfunctions syndrome 9B (OMIM:620887, 0/3)
- LDB3 (LIM domain binding 3): cardiomyopathy, dilated, 2l (OMIM:621237, 0/2)
- MBTPS1 (membrane bound transcription factor peptidase, site 1): cataract, alopecia, oral mucosal disorder, and psoriasis-like syndrome (OMIM:621252, 0/1)
- OBSCN (obscurin, cytoskeletal calmodulin and titin-interacting RhoGEF): rhabdomyolysis, susceptibility to, 1 (OMIM:620235, 0/6)
- PGM2L1 (phosphoglucomutase 2 like 1): neurodevelopmental disorder with hypotonia, dysmorphic facies, and skin abnormalities (OMIM:620191, 0/4)
- PPFIA3 (PPFI scaffold protein A3): PPFIA3-related neurodevelopmental disorder (OMIM:621122, 0/1)

Further genes annotated to more specific terms (20):
- ABCD4 (ATP binding cassette subfamily D member 4)
- ACAD8 (acyl-CoA dehydrogenase family member 8)
- ACAD9 (acyl-CoA dehydrogenase family member 9)
- ACADS (acyl-CoA dehydrogenase short chain)
- ACADSB (acyl-CoA dehydrogenase short/branched chain)
- COX16 (cytochrome c oxidase assembly factor COX16)
- CPT2 (carnitine palmitoyltransferase 2)
- ETHE1 (ETHE1 persulfide dioxygenase)
- GCDH (glutaryl-CoA dehydrogenase)
- HADHA (hydroxyacyl-CoA dehydrogenase trifunctional multienzyme complex subunit alpha)
- IVD (isovaleryl-CoA dehydrogenase)
- LMBRD1 (LMBR1 domain containing 1)
- MCCC1 (methylcrotonyl-CoA carboxylase subunit 1)
- MCEE (methylmalonyl-CoA epimerase)
- MMAB (metabolism of cobalamin associated B)
- MMACHC (metabolism of cobalamin associated C)
- NADK2 (NAD kinase 2, mitochondrial)
- SLC25A20 (solute carrier family 25 member 20)
- SLC52A1 (solute carrier family 52 member 1)
- TANGO2 (transport and golgi organization 2 homolog)
